Organism: Canis lupus familiaris
Source: Gene Ontology annotations
Aspect: molecular function
Evidence codes: IBA biological aspect of ancestor; IEA electronic annotation

Genes annotated directly (1):
- HCRT (hypocretin neuropeptide precursor): enables, IBA; IEA

GO term: type 2 orexin receptor binding
Binding to a type 2 orexin receptor.
Identifier: GO:0031772
Synonyms: OX2 orexin receptor binding; type 2 hypocretin receptor binding
Parent terms: is a orexin receptor binding
